# MAPK7 (mitogen-activated protein kinase 7)

Organism: Homo sapiens
Source: KEA3, HIPPIE library
Content: binding partners from HIPPIE

Interacting proteins (70):
DUS4L, PFDN4, ETS1, EGLN3, BAG3, DSC1, MYC, MEF2D, MEF2A, MAPK3, PKM, LDHC, PPP3CA, CDC37, NFE2L2, SGK1, TP53, VBP1, PFDN2, FSCN1, HSP90AB1, PFDN5, PTPRR, HSP90B1, GANAB,
YWHAG, DUSP7, GJA1, GPSM3, PML, GAPDH, RAF1, EGF, FOS, PRKCZ, NTRK1, PFDN6, ACTN4, DSG1, YWHAB, MAP3K2, APP, YWHAH, ATP5F1A, JUP, RPS6KA3, SH2D2A, PRKCA, ELK4, ACTB,
MAPK7, FGF21, MAP2K5, XPO1, HSPA5, GOLGB1, PRKCD, UBE2C, DUS3L, RXRA, DUS1L, MEF2C, NR1I2, MACIR, PFDN1, DOT1L, YWHAZ, MYLK2, HSP90AA1, HSPA4
